CHSY3 (Homo sapiens): relations recorded in curated interaction databases

CHSY3 interacts with ADAM21 (IntAct/BioGRID) [PMID 28514442, 33961781]; C1orf54 (BioGRID) [PMID 33961781]; CCL3 (BioGRID) [PMID 33961781]; CCPG1 (IntAct/BioGRID) [PMID 28514442]; CEACAM8 (BioGRID) [PMID 33961781]; CHPF (BioGRID) [PMID 33961781]; CHPF2 (BioGRID) [PMID 33961781]; CHSY1 (IntAct/BioGRID) [PMID 28514442, 33961781]; CLEC12B (BioGRID) [PMID 33961781]; CMTM6 (BioGRID) [PMID 33961781]; FOXN3 (IntAct/BioGRID) [PMID 25609649]; GDPD5 (IntAct/BioGRID) [PMID 28514442]; GGT7 (BioGRID) [PMID 33961781]; GOLPH3 (IntAct/BioGRID) [PMID 28514442, 33961781]; HSPA5 (BioGRID) [PMID 33961781]; ISLR (IntAct/BioGRID) [PMID 26186194, 28514442, 33961781]; LCN6 (BioGRID) [PMID 33961781]; LRFN4 (IntAct/BioGRID) [PMID 28514442]; LRP5 (BioGRID) [PMID 33961781]; MAN1A1 (BioGRID) [PMID 33961781]; MGAT4C (IntAct/BioGRID) [PMID 28514442, 33961781]; MYCBPAP (BioGRID) [PMID 33961781]; NMU (BioGRID) [PMID 33961781]; OS9 (BioGRID) [PMID 33961781]; P3H4 (IntAct/BioGRID) [PMID 28514442, 33961781].
CHSY3 interacts with PDGFRA (BioGRID) [PMID 33961781]; PLAUR (IntAct/BioGRID) [PMID 26186194, 28514442, 33961781]; RCN2 (BioGRID) [PMID 33961781]; RMND1 (IntAct/BioGRID) [PMID 28514442, 33961781]; SCGB2A2 (IntAct/BioGRID) [PMID 28514442, 33961781]; SIAE (IntAct/BioGRID) [PMID 26186194, 28514442]; STK17B (IntAct/BioGRID) [PMID 28514442]; TGOLN2 (BioGRID) [PMID 35696571]; TLR5 (BioGRID) [PMID 33961781]; VIRMA (BioGRID) [PMID 29507755].